Organism: Sus scrofa
Source: Gene Ontology annotations
Aspect: biological process
Evidence codes: IEA electronic annotation; ISS sequence or structural similarity

Genes annotated directly (1):
- SOD1 (superoxide dismutase 1): involved in, IEA; ISS

Genes annotated directly: involved in, IEA (12):
- BAX (BCL2 associated X, apoptosis regulator)
- BCO2 (beta-carotene oxygenase 2)
- CCN6 (cellular communication network factor 6)
- KDSR (3-ketodihydrosphingosine reductase)
- MUL1 (mitochondrial E3 ubiquitin protein ligase 1)
- OPRD1 (opioid receptor delta 1)
- PID1 (phosphotyrosine interaction domain containing 1)
- PINK1 (PTEN induced kinase 1)
- PRELID1 (PRELI domain containing 1)
- SLC4A11 (solute carrier family 4 member 11)
- STOX1 (storkhead box 1)
- UCP2 (uncoupling protein 2)

Further genes annotated to more specific terms (11):
- ALB (albumin)
- RNF122 (ring finger protein 122)
- SRC (SRC proto-oncogene, non-receptor tyrosine kinase)
- MLLT11 (MLLT11 transcription factor 7 cofactor)
- ATP5IF1 (ATP synthase inhibitory factor subunit 1)
- LRRK2 (leucine rich repeat kinase 2)
- PIP5KL1 (phosphatidylinositol-4-phosphate 5-kinase like 1)
- IFI6 (interferon alpha inducible protein 6)
- ABCD1 (ATP binding cassette subfamily D member 1)
- BOK (BCL2 family apoptosis regulator BOK)
- VCP (valosin containing protein)

GO term: regulation of mitochondrial membrane potential
Any process that modulates the establishment or extent of the mitochondrial membrane potential, the electric potential existing across the mitochondrial membrane arising from charges in the membrane itself and from the charges present in the media on either side of the membrane.
Identifier: GO:0051881
Parent terms: is a regulation of membrane potential
Child terms with annotated genes: negative regulation of mitochondrial membrane potential (4); positive regulation of mitochondrial membrane potential (1); mitochondrial depolarization (1); regulation of mitochondrial depolarization (7)
